Organism: Dictyostelium discoideum
Source: Gene Ontology annotations
Aspect: molecular function
Further genes annotated only to more specific terms: 984
Evidence codes: IEA electronic annotation

Genes annotated directly (1):
- hao (hydroxyacid oxidase): enables, IEA

GO term: ribonucleotide binding
Binding to a ribonucleotide, any compound consisting of a ribonucleoside that is esterified with (ortho)phosphate or an oligophosphate at any hydroxyl group on the ribose moiety.
Identifier: GO:0032553
Parent terms: is a nucleotide binding; is a carbohydrate derivative binding
Child terms with annotated genes: FMN binding (17); purine ribonucleotide binding (968)
